Organism: Mus musculus
Source: Enrichr library CellMarker 2024
Set type: marker genes of a cell type
Resource: http://bio-bigdata.hrbmu.edu.cn/CellMarker/

Genes (9):
- Haao (3-hydroxyanthranilate 3,4-dioxygenase)
- Hgd (homogentisate 1, 2-dioxygenase)
- Hsd11b1 (hydroxysteroid 11-beta dehydrogenase 1)
- Osgin1 (oxidative stress induced growth inhibitor 1)
- Ppic (peptidylprolyl isomerase C)
- Serpinf2 (serine (or cysteine) peptidase inhibitor, clade F, member 2)
- Slc17a3 (solute carrier family 17 (sodium phosphate), member 3)
- Slc5a1 (solute carrier family 5 (sodium/glucose cotransporter), member 1)
- Slc7a13 (solute carrier family 7, (cationic amino acid transporter, y+ system) member 13)

Gene list: S2 Proximal Cell Kidney Mouse
